PMC6547541-13059 2019 1713 MOESM2 ESM.xlsx-Betw DN-Unnamed 51
Homo sapiens, Enrichr library Rummagene signatures

Study: PMC6547541
Set type: gene sets mined from supplementary tables of open-access papers
Resource: https://rummagene.com/

Labelled down (95):
RALA POLR2A RBM15B PPM1G NFKBIL1 PIWIL2 NR1H4 MSX2 RASD1 TRIM31 ZNF880 JUP PLA2G10 ZNF205 POLD1 RUVBL2 TCF3 LAMA2 TFE3 SNRPN TRPV4 MED31 MED12 RAB11B RHOG
PTPN22 RELA NR1H2 SLC9A1 IRAK1 NEUROD1 MTA2 PKHD1 SMARCA4 TMEM203 ZC3H12A PRLR THOC5 SFPQ PRKAR1A SDF4 HNRNPAB PNRC1 SSU72 MYD88 TICAM1 PIH1D1 HAMP SMAD6 PIM1
NFE2L2 MATR3 IGF2 LMNA TRIM25 PSMD7 PINK1 NFKBIB SMAD1 HNRNPC TP53INP2 HSF1 HSPA8 RBM14 TRIM9 SNURF SMG5 HNRNPCL4 WDR1 SAP18 TCIRG1 HNRNPCL1 RUNX1 NPNT PRDM16
SMARCC1 SNX6 NSD3 UBA7 SOD2 SMARCB1 SRPK1 TRIM32 PSMD2 YWHAQ USP16 SIRT7 SLC16A9 HNRNPCL2 ZBED6 PIR MED1 TGIF2 RBM14-RBM4 SKIC2
